Transcription factor: TCF7L1 (transcription factor 7 like 1) (part 4 of 4)
Species: Homo sapiens
Database: TFLink, small- and large-scale evidence

Targets, continued:
COXFA4L3, SRSF4, DNAJC10, CISD3, FITM2, MOB1A, LRRC7, ANKRD50, KIF5B, CNIH2, PTRHD1, EYA1, ZNF737, ULK3, GLRA1, SLC39A13, CSGALNACT2, TBCEL, HSD17B4, C1QL3, ANAPC2, GXYLT2, RAB40B, PAIP2B, PYM1,
UVRAG, SRSF9, RPL7, CADPS2, BCAR1, CNTNAP3B, CCT4, WIZ, KAT2B, ZNF146, TEP1, ZRANB2, UBE3B, EPOR, SF1, AQP11, HNRNPL, SPRED2, TOMM20, BTG4, IST1, SULT6B1, ELMOD1, FBXL13, PTPA,
SOX10, ZBTB24, KCNF1, PTGDR, TBC1D16, RPS6KA4, LASP1, PRND, CMSS1, MIMS1, NR2E1, DNAJC5, KLC3, COL6A2, IRF2BP1, CHRNA4, RNF170, G3BP1, IQSEC1, ZBTB6, IFT88, COMMD1, TASOR2, ING3, ENTPD2,
SPECC1, GPS2, B4GALT2, PPM1A, MARCHF5, ACP7, CBFB, UPF1, WNT7B, RDH12, TRAF1, ZNF628, SPMIP4, GRHPR, SCLT1, DEK, LRRFIP1, RPGR, BUB1B, GNB4, RINT1, ANKRA2, SMYD3, SGTB, AFF3,
FOXA3, PRSS22, FCGR2A, CPXM2, NUDT12, ZFP62, HMGB2, ATP13A2, RC3H2, BCL2L1, RNF32, ATG3, E2F1, PLAGL2, CRTC2, NLK, TMEM239, ZBTB18, RTKN, SMIM13, SERINC2, CBX5, HLTF, GABARAPL2, P3H3,
CSNK2A2, PEG10, PRMT2IP, PHF5A, FGR, MRPS26, TMEM71, TNFSF9, EDEM2, PPP2CA, PDE8B, MAPT, ZHX1-C8orf76, RXRA, NKAIN4, UHRF1, SDR39U1, NRSN2, ARV1, PIGW, KCTD12, OVCA2, AURKAIP1, SLC35F6, TAFA2,
EEPD1, SIRT1, ATXN1L, NIPAL4, FLVCR1, RNF19B, IER2, RELN, TRIM71, TSSK6, SIRPB1, PRICKLE3, MADCAM1, ZNF491, HDAC11, IL10RB, HNRNPLL, HAS2, ATM, SELENOS, CD93, ADAMTS10, TSLIG1, PPARA, GP5,
UBTF, LRRC63, MRE11, CRIPTO, SLC20A1, PTPRO, PPP2R5E, CNKSR1, NKAIN1, CPNE1, EIF3K, ANTXR2, STIM1, ALKBH3, SLC71A3P, SNTG2, ZNF317, VANGL1, PSMC3IP, ZNF280C, NOX5, CXCR4, AMDHD1, RIMOC1, CSF3,
ZCCHC14, DUS3L, GPR156, ZNF273, GUCY2D, LRRC8A, RFC3, CYP4F11, KLHL2, EIF5A, LIPT2, FOS, YKT6, REC8, CYB5D2, PITRM1, SIGLEC5, HACE1, PKD2, PAM16, ZNF860, SOD1, SNX29, NOTCH3, MAP3K1,
POLR3A, RAB2A, MRPL27, ADGRG5, TRAJ34, CACNG8, PRDX6, PEX7, LRCH3, TAFAZZIN, SIX5, DDAH2, HSPG2, GASK1A, UBE3A, ADAMTSL5, CRYM, GLO1, DGAT1, NLRP3, FAM53A, MATN2, RANBP10, KLRD1, MAGT1,
UBXN4, CEPT1, BLMH, SRRM5, TIMP1, HAPLN3, LDHA, HASPIN, GAL3ST4, CIDEB, DPYSL2, FHAD1, TMED5, RNPEPL1, TMTC4, SELENOO, PPP1R1C, ASAP2, ZNF879, ITGA1, ZNF700, WDR47, ATXN7L1, TLX3, SEMA4D,
BROX, PTGER4, TOR3A, CENPH, ST7, EPO, NOSIP, CENPN, TEX38, PSMG4, EIF5B, SLC30A3, POLR3H, TDRD3, CCDC51, UBTD1, SIRT2, MYO9A, TMEM138, RPS9, SS18, CDK2AP1, RPN1, CBR1, YIF1A,
KLC4, MYO5C, GLIPR1L1, NPM3, SHD, AICDA, DAG1, TICAM1, CDH1, AATF, MORN5, ZNF8, COL16A1, C14orf119, TOPAZ1, KCTD3, DTX1, C22orf31, BTK, BBS9, PRSS41, AIFM1, RGP1, ANKRD13C-DT, CXCL8,
INTS14, WBP1, VILL, AUTS2, MYBPC2, DPM2, POGK, PPP2CB, CDT1, EIF2B5, LNX1, AZIN1, MTOR, NBPF3, SOWAHC, GLUD1, DCAF16, CES2, FDPS, PLEKHA6, SEPTIN6, TRAV38-1, ZFYVE16, PCDH7, YAP1,
PIN1, UBE2F-SCLY, ABCF1, NDUFAF6, ZNF114, SGTA, SNRPC, PSMD11, TM9SF4, RPE, MRRF, CLCNKA, RNF11, KCNK10, KRT10, GTF2H1, SMIM8, SIRT5, HP1BP3, ZMYM4, BBLN, FARS2, IFT38, SLC9A6, ANO9,
RPS6KA2, KCNIP1, RSBN1L, SLC39A11, GLIPR2, CCR1, LCAT, NHSL3, CD2AP, MAMDC4, RPAP2, H2AC11, RHEB, URGCP, CCZ1B, CCNC, LACTB2, ACAP3, PTP4A1, ULBP2, TNC, TARBP1, SNTB2, PRR13, MICU2,
ATF5, SVOP, SULT1C2, CEMIP, CLU, ZNF845, DDIT3, UBAP2, TLR3, ZBTB32, CCDC42, CHST15, SPATS1, TNPO3, FAM131A, CYC1, NAGLU, COL1A1, PTDSS2, RDH11, TRPM2, ZNF740, RHOU, TAOK1, CGAS,
SPEN, SOCS5, LEKR1, KBTBD3, SMTNL2, FAN1, ZNF827, SCAMP5, TCERG1, ZNF678, NUDT16, MLC1, USP1, TECPR1, TRIM67, UBE2N, ETV3, FUT8, VWCE, FAM234A, RBM14, MALSU1, DYNC1H1, ZNF264, ADAM17,
S100A11, CIBAR1, CEP63, JPH1, TGFBR3, FAM107B, UAP1, LIN28B, TENT5B, ACBD7, SYNJ1, LAMTOR4, TRIM14, PCYT1A, SLC39A7, MPND, SEMA4F, GOLT1A, DOK6, COL5A1, CCDC134, RND1, SLC33A1, EPHB3, ZNF764,
DDIT4, RASGEF1B, PYCR1, LRTOMT, RWDD3, SLC25A6, ZBTB34, NKIRAS1, DHX57, MRS2, KLK4, CARMIL2, PRKCZ, AKR1A1, RP2, IGSF11, FBXO17, DNAJC16, SLITRK5, SACK1E, RAB1A, TSHZ3, PADI4, DARS2, SCPEP1,
SH2D3A, RAP1GDS1, PRPF3, ANKRD13D, RPUSD2, KRI1, TSPAN15, OLFM1, NRP2, ZCCHC10, KCTD20, SLC6A16, COLGALT1, F12, TRPT1, BMI1, TAX1BP1, URB1, ADGRB3, GPR162, CAPN12, ZFPL1, LATS1, INHBB, KIZ,
CRX, PPP1R14B, BAG5, ARFGEF2, USP50, TMUB2, SIGLEC9, CDKL5, MYNN, MAPK1IP1L, TINAGL1, ZNF688, PIP5KL1, QRICH2, LXN, SLC7A5, RAB3IL1, EDC4, TMCC2, MECP2, POLR1H, RPS23, CCNJ, ALDH1B1, GNE,
TBC1D17, TRIM61, MCM9, TOP2B, EMC3, ADAMTS6, PCLAF, TYW1B, ZNF189, ZNF275, FLT3LG, CALM2, TNFRSF19, OXA1L, TMEM62, EFNA5, TRIM2, TXNL1, PHYHIP, PLA2G4C, EIF4G3, POU4F1, RBX1, PLPP5, AGTRAP,
ZFP91, SERPINE1, OST4, LTN1, TMEM132B, SMAD5, MOB3A, ERVMER34-1, SLC30A8, DPEP1, ZFP3, CHMP2B, SLC38A10, CDH2, EPAS1, TANC1, SLC24A1, PDLIM4, RGS9, BIRC5, C5orf47, CFAP184, LINGO3, MICAL2, AHCYL2,
TCEA1, EXOSC1, CLCA4, FBXO24, CDH4, ACYP2, CASK, PDIA3, CEBPG, MAP3K7CL, DGKD, STK40, IRF9, P3H4, LINC02961, SLC6A8, GNAT1, ACSS2, BRI3BP, CDCA5, ARHGAP42, APIP, SRSF7, GGCT, NDUFAB1,
BRCA1, TTC32, FAM114A1, UPF3B, PTPN6, PRX, THOC1, LIMK2, TEC, CENPQ, KCP, PTPRJ, THSD8, PIP4K2B, ALYREF, HMGN5, PIERCE1, JSRP1, DEXI, KCNH1, GBE1, NDUFS8, KLRG2, GAPT, EIF2D,
TMEM116, SCGB2A1, ARHGEF26, CNIH4, BAHD1, GCA, HABP4, ALX3, PPARG, CPEB2, TCF24, KANK2, BRMS1, ZNF446, MLIP, EFNB2, TAS1R3, DACH1, NACA, H2BC12, ZNF253, MTAP, RIPK1, LZIC, TXNDC5,
LUC7L, EXOSC5, NTN3, LRATD2, BDNF, B3GAT1, CDK13, ST8SIA2, LCA5L, SRSF12, ZNF484, NOL10, DYNLL1, STAB1, C16orf46, C2orf42, BCL6B, GCLM, CEP41, RFC5, TACC1, BUD23, PROCA1, EPHA5, RUFY4,
PIN4, PLS3, APOOL, RAPGEF5, NCR3LG1, GSR, FAM162A, KLHL26, TRMT1L, VSTM2L, STX1A, PGAP3, SNRPE, CNEP1R1, LMNB2, NDUFS3, NABP2, HELZ, SP2, KCNIP4, KNOP1, VPS35, LYPD3, THG1L, ALDH3A1,
POLR1C, SFXN2, KIF22, KCND1, PCOLCE2, DDX1, OARD1, CENPL, GPR157, EXOSC2, RBPMS2, LSM7, IGLV3-25, ERAS, CD48, SWT1, VWA5A, RPGRIP1L, IL31RA, GRIK3, SETD1B, DIAPH1, SCNN1A, GNAI1, DDX60,
MIS12, EXOC6B, UBR2, MPHOSPH10, NADK, RSL1D1, TFIP11, PIGH, FAU, CCDC90B, CHTF18, DYNC2I2, FTCDNL1, PCGF2, MASP1, NUP160, C16orf86, ZNF774, EML1, TXNDC9, METAP1, RAB10, TRIR, ATG4B, IFT56,
SSR4, EMC8, TMEM38A, GMEB1, GCSH, NIPSNAP3A, TMEM63A, AMIGO1, WARS1, CBX1, SLC15A3, EOLA1, MRPL58, MMP15, ETV5, VPS26B, NDUFA1, DLGAP3, ACKR2, OLFML2A, RNF212, FBXO4, FMN2, MBOAT2, CYRIA,
BRCA2, KIF7, SFI1, CCDC102A, GOLGA7B, ACTN4, CREBBP, PARD6A, PPP2R5C, CCDC121, PHTF1, ARL5C, EIF2B1, CDC42EP2, CHD1, CMTM7, MIOS, CREBL2, TTF1, GARS1, RHOA, TMEM168, NME7, PRMT2, ARHGAP24,
RANBP17, CCDC3, NDRG3, NUDT14, MSN, SPATA33, MGME1, BSCL2, ATP7A, SMS, QTGAL, AP1G1, IL7R, EHHADH, ATP6V1F, TNFSF13, FAM110D, WDR45B, UBE2O, ATAD3B, TRAF2, ZC3H4, DOT1L, LYPLAL1, LPXN,
FBXO7, PELO, TOP3B, ST3GAL1, SMPDL3A, FASN, NELFE, ZBTB45, PTPRG, GPR19, NME9, MRPS23, ACOT11, CYP2R1, NHLRC4, FNDC5, MRPS18B, TTC5, KRABD3, GDF1, SCD5, SMIM14, IFIT5, ARRB2, MRPL46,
ZNF512, FOXM1, PI4KB, RAVER1, RRAGC, NFKB2, DOCK5, ELK1, UBXN8, LRPAP1, OSM, ZNRF1, TMEM187, SNX19, LCA5, ZCCHC7, MICAL3, DET1, ZNF217, SRGAP1, KLHL17, PODNL1, ATP5MG, CAST, ATG16L2,
DNAJC4, ARHGAP23, GPR37, POLQ, ZNF532, DCLK2, ITPRID2, RALA, RELB, EMX2, TEX14, CFAP61, ARL10, CCDC142, NIPBL, PLEKHB2, TCHP, GNB5, TBC1D9, DNAJC8, NME2, KCNS1, TJP1, NBAS, ANAPC1,
ATP5MJ, ASPM, LNPK, ARHGAP10, CD47, UBALD1, SORCS3, RAPGEF1, PGAM1, SACK1H, RBM12, CLDN4, ZNF224, UBR3, PLAGL1, EFEMP2, CBX6, CCNT1, LUZP1, TMEM208, BAG6, TIMM17A, CRYZL1, ARSB, IL15RA,
RBFOX3, WDR1, GRID2, AHCTF1, PPP4R2, ACP2, ZNF567, CCDC28A-AS1, SLC7A10, ANGEL1, LLPH, GABRD, LGI3, WBP4, FADS6, RBM48, PRKRIP1, KCTD9, SIKE1, BOP1, NADSYN1, YTHDC1, TCF25, LPGAT1, MARCKS,
WAPL, HYI, CFAP119, PPP4C, GNPTG, ELOVL4, RHOC, MRC2, FOXC2, THAP9, LCP2, PRIMPOL, RGS19, EPC2, ABCD2, RAPGEF2, LONRF2, SAPCD2, SOX7, ICAM4, GUCD1, IMPDH2, ZNF441, GANAB, CSF1,
DENND2B, ZNF428, PIAS3, SRXN1, BTAF1, KIF5C, MAP1A, SPATA20, SENP3-EIF4A1, GYG1, RBBP5, UBE2V2, TTC21B, RCE1, MCMDC2, IGF2BP3, ZER1, TUFT1, POLR2C, ACADVL, GATA6, SRCIN1, CEP85, SPPL3, SP110,
REN, TNFRSF10B, ARID3B, PDGFA, POLR1E, SLC39A6, OSBPL2, SLC44A1, TRDC, ENO4, CMYA5, TCEANC, UBXN2B, DRAM2, RBBP7, RPL13A, ATF6B, LARP7, CHDH, UBA2, CFAP298, TP53INP2, KRT5, LRIG3, MBD3L1,
R3HDML, SIGLEC10, PON1, HMGXB3, NUP133, PPM1N, PIP5K1B, ZRANB3, APLN, FAM86C1P, CDH3, EPB41L2, MAP3K15, PCSK9, MANSC1, SBSPON, NAXD, TM4SF5, NFATC4, TRAPPC10, FNBP1, PIGL, CDKN1B, SRSF11, DYRK2,
COX5A, TMEM145, CSGALNACT1, TMEM97, SFTPA1, NUP205, BRK1, ACSBG2, MYO5A, ATL2, NOP10, RRP9, IGHD1-1, FTH1, NIF3L1, SLX4, FEM1C, KCTD18, SEL1L, SULT4A1, DSP, C1orf50, MED10, TEKTIP1, STARD3NL,
SREK1IP1, ALDH18A1, SLC16A3, EIF4E3, KLHL7, GUSB, RASA2, PTK2B, PPP1R21, P2RY2, MARCHF8, BACH2, RRP12, ZFTA, DRC8, KIF18B, GRB10, KDM6A, KIFC2, BRSK2, TBC1D10A, EIF1AD, IGHJ6, TRIM59, ZNF500,
SLC29A1, ANKMY2, PLA2G6, IGFL4, RPRM, NLE1, METTL5, CXCL12, CHKB, CNOT10, ULBP1, DROSHA, MNX1, SRPRB, TRAF6, NDC1, SRP9, ZNF672, PRR5L, STK38L, ATP13A4, TBC1D14, TNRC6C, LBH, SNED1,
GSTCD, ZNF786, LYSMD3, NMNAT1, GTPBP4, TRMT10C, NHSL1, ZFHX3, TNFRSF9, NIPSNAP1, PABPC4, ANKLE2, PLXNA2, TIGAR, RPS17, MRPS24, TMEM59, BOD1, PHF3, SDCBP2, ID1, TMOD2, PBLD, RAB5C, RUNDC3A,
MLST8, CYP51A1, ADAMTS1, RABGAP1L, ADRA2A, POLR3B, TM7SF2, SEPTIN10, FCER2, SLC23A2, WNT4, RAB27B, CAPN8, ANGEL2, PCDHAC2, SLC8A3, COQ5, KAT6A, HOXC13, SPNS3, SMPD3, SFR1, BNIP5, KCTD6, LMAN2,
TMSB4X, SLC12A9, SART3, WNT11, TMCC3, HM13, EP300, TEDC1, MYL6B, PET117, HPF1, IL6ST, ETFBKMT, SCNM1, FBXO10, SH3RF1, RDM1, ZBTB43, CAPN5, ARRDC4, FBXO45, PDE12, ITGA5, SPACDR, PTMA,
SLC52A2, SYNM, TRPM3, MSI1, IKZF4, CACNB2, ZNF165, SLC7A11, EXD1, INPP5F, PNPLA2, DHRS13, TMEM50B, PPDPF, TPCN1, LPIN2, RPP14, DIDO1, CIAPIN1, FUBP1, CTBP1, ETNK2, LRBA, ZFP37, PLK3,
AP2A2, MSANTD3, WNT9A, ZCCHC3, MRPS18C, CDK11A, CRYL1, PI4K2A, RAD51AP1, RIOK1, LARS1, STARD4, DUSP23, TIGD7, ARHGEF10L, PRR11, ARHGEF16, COPRS, GLB1L3, USP43, IFT80, SLK, PANO1, DTX4, ATP1B1,
NCOA5, MRPL3, ALAD, MPHOSPH8, GPX7, DDX39B, WAC, TTC39A, SPAG7, ZNF703, ELAC2, TARS1, CYP2E1, GPR158, KCNJ4, EXOSC3, RTKN2, SLC25A12, SLC8A2, VMP1, PANX1, PIK3CA, MED17, PHKA1, PEX39,
TDRD9, LINC02898, SMIM29, SLMAP, VPS13C, NDUFAF1, NDUFS6, ENPP4, TOX2, CASP2, PRORP, PSME4, NAIF1, TIMM10, SANBR, C8orf48, CCAR2, ZNF81, PROSER1, EP400P1, ICMT, CTNNA2, SERTM2, ATP5MK, BMS1,
NICOL1, KIAA1549, WWTR1, DHRS12, C16orf54, SMARCD2, ACTN3, MEGF9, TMEM107, CYLD, PGAM2, CTRC, BEST2, OLA1, GET3, LRRC73, PHC2, CDCP2, FBXL12, ZNF385A, CRYBG3, RNASEH2C, HARBI1, LPIN1, ACVR2A,
EMP3, CDC5L, MGAT2, TNFRSF10D, GPR176, ATOH1, C2CD3, DAP3, ANKRD36B, LRRC3B, PICALM, COL2A1, CD3E, CDC14A, ANKRD16, TXLNB, ABRAXAS2, CHURC1-FNTB, ASB13, CDK12, METTL13, SRGAP2B, TFDP1, ADRM1, NDUFB9,
NKTR, CCND3, AREG, LAMB2, CELSR1, ZNF205, ATP6V1C1, TMCO6, ZMYND11, SCAF11, SUPV3L1, SMARCD3, RYBP, MIS18A, AP1B1, GLI2, MED8, ARL8A, SERBP1, PPP1R8, MEF2D, SAMM50, DPP10, YIPF7, SLC25A39,
BABAM2, FRYL, TYW3, LIN52, TRAF7, CLCF1, ERMAP, KRTCAP3, SSNA1, RHOF, C20orf96, APRT, ZNF846, PUS7L, TM2D1, PPL, DKC1, RPS5, AANAT, EPCAM, CEP83, GTF2IRD1, RBKS, INPP4B, ZNF329,
SLC25A51, SAXO1, POU5F1, CACHD1, TUBB, ADAM22, INO80E, HMX2, DSC2, TJAP1, ADARB2, LRFN4, BRINP3, AACS, H2BC9, SRPRA, PUS3, GALNT3, CELSR2, SLC25A35, SNAP23, NPTX1, ERVFRD-1, HPCAL1, TRAIP,
CLIC4, CLASRP, EPN1, MAP3K4, HOXD11, GTPBP2, MPP7, WDR33, PPP1R3B, AKR1B1, TNFRSF4, CRTAP, BAALC, ABI2, PRR14L, CYP24A1, CDC42EP4, TSG101, MTRR, GIGYF1, YWHAZ, MGAT4B, DNLZ, ZNF41, STRN,
H2AC12, BID, NAP1L4, KDM4C, SLC71A1, FBXO31, ARID5A, SPINT1, NEDD9, SHROOM2, TPI1, EHD3, KLK1, CCDC69, CHAF1A, SHPK, NSMF, PELP1, MAPK8, FGFR3, OTULIN, ABCC2, SLC4A2, SNRPA, LTO1,
MOCS2, MT2A, MASTL, TMEM179, STX10, C9orf43, KLF7, MIGA2, TRIB3, PKIG, SCRIB, NCAPG2, TIMM23, LDLRAD4, WTIP, SLC10A6, SNX14, ROCK2, FERRY3, ATOSA, AKR1B15, MAN2B2, CMTM1, ALKBH1, FNDC3A,
VSTM4, ARCN1, PLEKHO1, SAC3D1, PARG, ARID5B, UBLCP1, DR1, ZNF443, C4orf33, TCF12, YARS2, MEF2C, PTMS, TCTA, TNNT1, PRSS51, ZNF830, ANKHD1-EIF4EBP3, TADA3, FUCA1, WDR93, ZNF852, CTDSP2, ACOT7,
PRMT7, PPHLN1, LRRC37B, SMURF2, SQLE, LRRK1, BAIAP2L2, NKPD1, XRCC3, KIF1B, MBNL1, RPL30, MOB1B, ZNF511, BRCC3, MAPKAP1, NSUN2, SLAMF8, PTGDR2, GHRL, MPP3, RCL1, GATA2, POU6F1, CCDC117,
RECQL5, SLC25A30, ZNF557, ENO2, ITGB3, ARHGAP21, TSNARE1, PSMB10, PLAG1, RNF113A, RAB6A, IQCC, ANXA9, UBQLN4, IER5, CABLES2, PHLPP1, MED22, MTMR9, COLEC12, ZFHX4, FBXL14, PPP1R9A, ZFP36L1, ICE2,
PRSS21, RNF216, GMCL1, KDM3A, RAB11A, FFAR1, PRKG1, CNGA1, MKNK1, ZNF566, ACIN1, PLEKHG5, PYY, ZDHHC7, RAP2A, SLIRP-OT1, ADGRL3, MPC2, GRIPAP1, RFXAP, PHAF1, BHLHE41, PRCC, DLX5, WNK2,
INSR, ALKBH5, MYLIP, CALB2, EIF2AK2, PCDH9, TERF2IP, TNFRSF8, HPS5, RSKR, NETO1, NDUFAF4, CRADD, PLEKHA7, ICAM1, MAPKAPK3, MIEF2, MISFA, ZNF629, FNDC1, CARHSP1, RIPK3, NEDD1, OSER1, ARVCF,
CHST2, IL12A, ABLIM1, IGSF1, TZMP1, PBK, SMIM5, CLDN16, SLC4A10, BCAS4, SCG2, PARL, EEF1E1, REPS2, ZNF587, PFAS, ANGPTL4, PELI1, NEFH, CHI3L1, METTL27, ITGB6, WDR53, KRIT1, CCL4,
MANF, SLC18A3, PISD, PRDX2, ATE1, ZNF518A, KLHL4, MIIP, FMR1, LTA, UCHL3, ERMN, NEK4, FBXW9, SCO2, CUEDC1, SUPT7L, FAM204A, CIB2, CCM2L, HLA-C, PELI2, SBDS, STRADB, LRRC14,
CCNH, COQ3, CDHR4, ARHGAP11B, EIF4A3, HPCA, REL, PPAN, LAMB1, TTC1, RNF187, FAM227A, TSKU, WSCD1, DTD1, HSPA12A, RCBTB1, MPV17L2, ZNF789, ADRA1B, CLIC5, C5orf22, NXF1, FAM229B, CTH,
ZNF322, PROSER3, NKAIN3, MRPL41, CCDC82, AKAP8, RETSAT, USP53, SPA17, TOMM20L, PHF21A, NUBP2, HIP1, KATNAL1, RAPGEFL1, KDM1A, DICER1, PPP4R1, DOP1A, BCKDHA, RNF44, ZNF525, CSF2, KCTD10, CD101,
LDLRAD3, FBXL20, MSX1, SCAMP2, ZNF570, RILP, PPP1R12B, HRAS, PLAAT4, TRDJ1, AK5, BYSL, PEA15, DYNC1LI2, MAL2, INSL3, RASSF7, VAC14, RHNO1, DCDC2, MICB, DDX41, DCAF13, POLR2A, PEX1,
LRP5, FAM219A, AKAP8L, VAMP4, SACM1L, GMDS, MPV17, GANC, COX6C, TTC27, RDX, KIAA1143, DDX59, ZSCAN30, CDC37, RHOB, HSPE1-MOB4, RWDD4, GPR88, HECTD3, SEC24C, PEAK3, RPS13, GBX2, TOMM34,
GTF3A, CD300LG, SPPL2B, ZFAND2A, COMMD6, RTN4R, ZNF34, HOXB6, SESN2, RPS29, TSEN15, PLAUR, HECTD4, SNAPC3, UNC13D, LAMP1, DTX3, CD38, CCDC159, WWC2, ZG16B, ZNF321P, FAM217A, POU2AF3, THSD4,
RAB5IF, ITGB4, RABGGTA, CAB39L, MTHFD2, DCP1B, CA11, ILF3, NHLRC1, TSACC, TBC1D22A, COX14, DISC1, NUP88, DZANK1, TAF15, ATP5MF, PREB, GRIFIN, TSPAN31, FBLN2, NUP50, ADH4, KBTBD7, BIK,
BDP1, ZNF84, MYL12B, SP140L, WDR12, MNMIP1, ABHD17C, SMAP1, PTBP1, IDH3B, ENTPD5, SLCO4C1, SLC67A2, ZNF337, TJP3, IQCB1, WDR26, SAYSD1, TBXAS1, POLB, CA10, RIMS2, SLC8A1, NPR2, GK5,
MATCAP2, TMEM9B, DCC, VPS41, PACSIN2, LURAP1, METTL21A, HDDC3, NEURL4, SPRY2, EXO1, PALM2AKAP2, DTX2, KLK15, EFS, ASPG, MOSPD1, BSG, PYGO2, GIPC2, FAM120B, CSE1L, MLXIP, MUS81, TULP4,
DKKL1, MYCN, MSRA, SYT5, NR2F1, HDGFL2, RNF114, RBL2, GPAT3, TBX15, USP40, ATRNL1, RAN, PIGP, SAFB2, ZNF571, EIF3A, MBIP, KMT5A, RGS9BP, SSBP1, MIPEP, TNKS, FAM131C, ZBED5,
ZC3H12C, USP37, DNMBP, RAD9A, NFKBID, AURKB, EIF4EBP1, ID3, SYNGAP1, TNS1, FNIP1, SOCS4, HDAC9, SYS1, IVD, SLC22A11, PSMD10, CISD1, CRACDL, PPP3CC, TOR1B, DTWD1, TMEM63C, RASGEF1A, TEPSIN,
TEX9, PTGER2, ZDHHC3, NXPH4, GLRX3, NPHS1, CCDC50, HERPUD2, ZNF573, PANK2, SESN3, NARS1, SKA2, CEP250, POC1B-GALNT4, PKP2, ADCY2, TGFB1, CFAP251, SRP19, RNF26, SLCO3A1, KCTD8, GPX4, APOBEC3D,
INO80C, MAP1LC3B2, ITGA3, EPS15, CHST8, RPL7L1, TTLL6, AGFG2, CDC42SE2, THSD1, FNIP2, EYS, NDUFAF5, XAB2, INO80B-WBP1, AFG3L2, FHIP2A, POLR3E, PIGN, SLC38A6, RABEP1, HMBOX1, ARHGAP18, VRK3, DGKZ,
UNC13B, PPP5C, CSPG5, CT62, HHIP, ZHX3, BEGAIN, MRPL40, RNF115, MRPL20, ATIC, UPP2, GATA3, IRF7, ALG3, PNPLA8, EXOC7, POTEH, SMTN, ASAH1, MTA3, VPS45, LDHC, PRSS16, TAMALIN,
GNG4, MEIOB, SNCB, TRAJ52, CDK11B, PDLIM1, C6orf47, PPM1J, GLCCI1, KRT23, MORC2, CD37, ELMO3, IL10, SHB, LRRC14B, GGNBP2, RTN4RL2, MFSD2B, ASB18, IFFO2, RRAS, DIPK2A, NOC2L, FBXO21,
CTNNBIP1, BICD1, ADAP1, NANOS1, DHX33, GRIK5, CHSY3, BNIP2, CSNK1G1, ECSIT, COL4A1, KMT5B, SETBP1, COG6, PRXL2A, ZNF654, TUBGCP6, PTK7, TMBIM1, TSTD2, SLC22A15, NAT10, SSTR4, SFXN1, NINL,
ZNF260, SDC4, CENPK, XBP1, MLF1, TUBA1C, HACD4, IMP4, PMM1, SLC25A23, ICAM3, REXO2, ABHD16A, RPS6KB2, USP45, TOM1, MST1R, ZFP1, WNT7A, GCH1, LHFPL1, UNKL, NR2F6, RNF185, NOG,
LMBRD2, RPS25, SPSB2, FDX2, HS3ST3B1, PPP1CB, HAGHL, IL12B, BFSP1, PMVK, SEM1, LYPLA1, RAP1B, SNX31, C11orf68, TRA2B, TNFAIP1, LHFPL7, HIVEP1, MOAP1, JADE1, USO1, MYEF2, ABHD6, CYSRT1,
B3GNT2, ZNF639, MRPS34, ANGPTL2, PHF10, MAP2K3, CNNM3, CALM3, PIWIL1, BBX, OGFOD2, FAM241B, CDC42EP1, FUT6, TRAJ48, PARVB, NEK10, MRPL55, DIPK1A, TACC2, SH2D3C, GRTP1, EGFL7, TBKBP1, XKR5,
MMS22L, RPL39, GMPPB, BCLAF1, TYROBP, SMUG1, PDCD10, CCDC157, SMCHD1, NUDT6, TMEM144, DNASE1L3, LIMS1, COL23A1, RSBN1, HAND2, LMCD1, THAP4, AP1S3, SUMF2, FBLN1, ADAR, SF3B3, SLC10A4, HERC3,
RPS14, IGDCC3, SREBF2, SPDYA, CFL2, LEMD3, PYGO1, KLHL12, ANXA7, ADPGK, CD74, PSMD3, RHOBTB1, EXPH5, PJA2, KPNA1, MED31, TESPA1, KCNN1, CSK, SLC7A7, MAP3K8, LOXL2, TRPM4, METTL16,
EXOC3L1, UROS, RBMXL1, NLGN1, STIM2, DGUOK, PAQR3, ZFPM2, PCDH12, CSPG4, PTPN23, SOAT1, PTPRN2, RPP30, SRCAP, KDR, DVL3, SPNS2, ZNF675, CENPW, MYDGF, PLD2, RACK1, MMP16, LTV1,
RPL27A, FMNL2, ETF1, ELMOD2, SLC35E4, OCSTAMP, CIC, STX7, GALNT4, ADCY3, ARSJ, FAM47E, ANKRD33B, DPH6, ARL8B, GTF3C5, RFK, MAPKAPK2, ZNF101, STXBP5L, FADS1, SUN2, IRS2, EYA2, HPS4,
TMT1B, PARP1, NUCB2, RCSD1, CCAR1, PSMC1, SLC35F2, FA2H, PIK3C3, COX16, SLC12A5, ZNF391, TSPAN17, SUPT20H, CEACAM7, HMCN1, ADCY9, ZRSR2, PAFAH1B2, ANP32B, C22orf46P, ZNF296, CLK1, OSBPL1A, APEH,
PLD5, LARP6, SNX13, SEPHS1, ZFP91-CNTF, POLR2J2, BRF1, PATL2, SYT1, H1-5, ID4, CKM, NCR3, QTRT1, IL20RA, ARHGDIB, TOX3, PCK2, SYNJ2BP, PPFIA1, SLC35D2, SAMD11, CCNA2, PLEKHA3, SPEG,
GCSAM, KLHDC7A, TTC6, EEF1AKMT3, KLK11, TMPRSS11F, ZNF579, TRIM25, C12orf60, DTNB, UBE2E1, RPS10, MAN1A2, KRT80, NT5C2, DEPDC4, BPGM, MARK1, ARHGEF1, EBF3, SLC25A29, GCN1, KRT36, ANTKMT, UROD,
PIK3C2B, CHRNA5, TPGS2, GUCY1A1, LTA4H, DEF8, HPN, NFE2L2, FAM76B, ANKMY1, CCDC77, FOXF1, MAGEH1, MRGPRX2, DGCR6L, PGS1, MFAP3, SNX21, RUNDC1, XPOT, ADGRA2, SVIP, IGLV11-55, ZDHHC6, STAU1,
TNFRSF13C, CUL9, PTGS1, PNISR, ZNF397, DDX56, ZBTB4, CLOCK, HNRNPF, MEAK7, PLEKHM2, PDE9A, ZNF526, ZMPSTE24, ADGRA3, SLC25A20, PROK2, ARMC9, NUBPL, KIF26B, KIAA0408, ETS2, VSX2, WDR59, TSLIG3C,
SMPD2, KIAA0232, ARHGAP31, CTC1, IFI6, AASDH, NHSL2, PHF20, HNRNPUL1, NOTUM, INO80B, FARSA, FAM149A, ATMIN, HES4, PTH2R, WNT9B, GP9, H2BC21, ITGB1, AFF2, GRK3, ZNF235, GSTK1, COX20,
ELMO2, TSC22D4, CDCA4, LHPP, USP13, SLC35D1, RSPRY1, ZNF3, B3GALNT2, KAT2A, WBP11, POLR2D, TRIAP1, CIROP, ESCO2, NR4A2, MLNR, FNDC8, LTBP4, TSC22D2, NEURL2, TWF2, SPATA17, TXLNA, NANP,
PARP15, APBA2, CATSPERD, CNTROB, PAX6, NIT1, MYO7A, ZNF394, IL2RB, PPFIA2, NAGS, ZNF93, EEF1D, ZSWIM7, PKIB, CDK5RAP1, IFI44, NCOR1, DTNBP1, GOLPH3L, LRRC15, BMP6, PEAR1, SMG7, TNS2,
RPL36AL, UFD1, SLC52A3, RPL26, ABHD11, PGBD1, ADO, SMC4, MEGF6, CPAMD8, IFITM5, PTCHD4, GNPNAT1, CFAP418, LNX2, MRPL21, GCM2, SAE1, TIMM44, NME5, PTGDS, P2RX4, CCDC184, ARMC3, EEF1B2,
CD40, SEC61A1, FERMT3, BOLL, ZNF714, PAX2, ONECUT2, METRN, PRDM4, WDR73, DAB2IP, SYK, LRP4, CRTC3, KCNK5, NRDE2, PTCRA, TRIP4, DDX54, SAP30, PLRG1, DAZAP2, KDM2B, EXOC8, LHX9,
POLA2, RNF145, ANKRD62, CNBP, TRIM66, CELF1, PBX1, ZFP41, OPA1, AIMP2, POLD4, GNAO1, ARHGEF18, BLM, ZKSCAN7, KMT5C, MAP3K3, ALPK3, STX1B, FBH1, LILRB1, MGST1, ALG14, DNAJB1, RBAK-RBAKDN,
EHBP1L1, SHFL, RENBP, LDB3, NEK3, SNRNP25, TMCC1, NR2C2, CFAP73, YWHAG, NINJ1, MSL2, NSD1, MTNR1A, REXO5, CGRRF1, MSRB1, CACNG6, ETAA1, C5orf15, BTF3L4, AFMID, ODAD4, ZC3H8, CAMKK2,
RPL5, NAT9, TREML1, IGLV1-40, EREG, PEX5L, UBQLN1, EIF4G1, VSIG8, RGS1, PIR, ISG20L2, ZDHHC13, ATP5IF1, ZNF211, FBXL22, TMEM121B, WSB1, IGLV3-10, PATL1, SPATA4, CUL5, PPFIA3, CENPBD1P, FGF11,
VASN, PTCH1, SOX11, SPTBN4, NDUFA12, SLC75A1, MINDY2, SRGAP2, EIF2AK1, CHRDL1, ARPC3, NPIPB2, MXD3, PNPO, FLYWCH2, MNT, POLD2, PPT1, MFAP2, DBI, PROX1, HES6, SENP7, DZIP3, LMNTD2,
ANO6, PPP2R2C, ART5, SGCE, UBQLN2, MYC, IFITM10, XPO6, MOSMO, SMAGP, NNAT, ACTR3C, NAGK, CACNG1, PIGX, ATAD3A, MEIOSIN, PTGIS, COQ6, GSPT1, LNPEP, NQO1, FPGS, CD248, DNAAF3,
MAP3K6, CRIPT, CISH, UBE2L6, SEC63, VRK2, CPAP, OSCAR, ZC4H2, DUS2, TUBA1A, FGD6, MKRN2, DNAL4, ZSCAN21, TRIM32, RHPN1, ZNF614, UBIAD1, PKNOX1, CKAP5, RNF227, SRPK2, ELL3, CCDC150,
WDR81, GALR2, SLC66A1, ZNF800, RNASE4, MTHFS, ZNF766, SRSF10, HYCC2, PALLD, TGIF2, FCGRT, USP5, VSNL1, ZCCHC24, C1QL4, ZNF138, USP31, TTF2, CTNNBL1, ENOSF1, ZNF558, MACROH2A1, ZNF207, ZFPM1,
RLIM, SNX25, RIN3, MBD4, ZKSCAN5, DNAAF11, DHX16, STK3, SMAD9, TCF3, SPDYC, FAM241A, CCDC125, FZD5, TUBD1, TMEM78, CCNK, SLC31A1, NPM1, FOXH1, ATXN7L3B, ATG101, ZNF169, ERAP1, TMEM169,
ZNF20, LMO7, SERAC1, DYNLRB1, DNMT3A, WT1, MVB12B, FRY, IFI27L1, SOX9, UBE2E2, AIFM2, SLC2A4RG, PTPN14, SMAP2, RBSN, ZFYVE26, CMC4, TAS1R1, ZNF878, SPTSSA, FBXW4, COMMD3, MYH14, YWHAQ,
SLC12A6, ZNF331, VRTN, CXCL2, C3AR1, AMOTL1, ID2, PSMA4, SMKR1, NECAB3, RBBP4, BBS2, PRM2, GGA3, BTLA, AMPD3, SNUPN, CIAO3, ADSS2, CDC40, ANO8, YLPM1, CDC45, MAPRE3, TNFRSF6B,
TMEM201, SCUBE1, SERF2, E2F2, SEMA6A, SORL1, DYM, HMCES, RPS15, CDCA7L, FGD3, ATF7IP2, DERL2, AK3, GJB6, PCYT2, C1QTNF4, MOCOS, LILRB4, NKAIN2, TPD52L1, IGF2R, DGKG, IMPA1, TMEM216,
CAB39, KANSL1L, COX4I1, RNF213, TTC19, ZNF816, SAR1B, TOR2A, E2F6, KLHDC8B, CYP4V2, BIN1, ZNF829, LIPT1, NTN1, DAPK1, FAM221B, NKIRAS2, ADCY4, CENPT, MAOA, SCO1, SPRTN, CD177, PRUNE1,
UBE2B, DUOXA1, FAM171A2, CCDC6, ERLIN1, JUND, TSPAN5, ACSF2, GNAI3, ARIH2, AEN, SSRP1, TEAD3, ARPIN, RAB19, RBM22, PCSK4, RFC4, AP2S1, ADAM11, ERI3, CPD, TAF1C, PSMG1, GPRC5B,
SHE, TMEM230, FAM149B1, TMEM170B, SCAF4, DRC7, BSX, C1orf198, CNGA4, SEMA7A, SMARCD1, XRN2, SEC16A, SLC6A3, AARSD1, NMI, ZBED11, NSD3, TENT2, CEP104, DAZAP1, NDUFS7, DLL1, CCPG1, SULF2,
CUL4A, ANKLE1, POMK, ELOVL3, ZNF880, LOC645967, PRPS2, MCRIP2, DCUN1D2, NIFK, SPRR4, RBM12B, DDX52, RRP8, FAM24B, FHL1, CYB5R4, C8orf33, COX18, LHFPL4, ARHGAP19, GTF3C3, TRPA1, ZCCHC8, DISP3,
ZNF281, BARD1, PRCD, LRCH1, IRAK1BP1, TMX4, TBATA, TCTN1, SPAST, MBD6, TXN2, MYO18A, YJU2, ZNF185, RRAGA, LAMA3, COPS6, ZSWIM4, KDM4A, KDM4D, PMP22, KCNB1, CIT, SP8, AP4E1,
HAUS4, FAM20B, FAM217B, MINK1, FSTL4, ARL14EP, DUSP10, MRPL2, TAF4, ESD, ERC2, FAM168B, TERF1, PHF1, SCML1, AKR1D1, PLAA, MOB4, SAMD8, MED7, DSN1, SLC35A3, HDAC10, CDV3, TMEM132A,
FAM193A, CD9, DUOX1, PLEKHJ1, CHD8, OSBPL5, DUSP28, PEBP1, TOLLIP, LGALS1, HDGF, BTG1, RAB33B, CHD1L, SRSF8, DOCK11, AKNA, GEMIN5, FZD10, RPL36, GSTM4, TMEM260, TRAK1, SH2D4A, RWDD2B,
METTL25B, SOS2, PMF1, GALNT14, C2orf76, EHD4, RBM43, AKT3, H4C1, ZNF57, ANKRD10, GCNT1, DHX30, RBM39, UBA1, GLRX2, GPR84, EEF1A1, LAMC2, ASAP3, MRPS18A, VCAM1, SYNRG, AASDHPPT, RBM19,
QTRT2, GMPR, KIAA1586, CCND2, KCND3, POLR2L, PET100, COX5B, RPN2, CLEC11A, THAP6, MEST, FBXL9P, QSOX1, RMI1, ADRA1A, NEIL3, MIPOL1, POU4F3, PLA2G2C, MAP2K7, SEC14L6, RALB, ALDH7A1, POC1B,
GALR1, AAMP, VPS37D, PDLIM5, CRTAC1, BKGD, WDR89, NUP93, RAB13, CLC, CREB3, TIMM9, GALNT11, COG5, SPIN1, DHFR, TMEM237, TOMM7, ANKRD31, PHYH, STX5, ANKRD13C, EXOC4, FAM170B, LYSMD4,
RTN4, DLX2, KIAA0930, PDCD1LG2, KIAA0040, PNRC2, MTO1, PRR23B, TCFL5, ACTL8, SUSD3, PPP6R1, RAB4A, SF3A1, HSD17B1, ZNF251, ALOXE3, DLGAP4, SBNO2, CXCR5, PDSS1, MARVELD2, ARHGAP27, RNF7, ANKRD26,
TLCD1, LARGE1, CDC25B, B3GALT4, SYDE1, SMG1, PLCG1, CSMD3, TRABD2B, OSBPL7, REPIN1, ASB6, PRSS45P, DSTN, RBPJL, GFOD2, ZNF689, SRRM3, SNX6, DPP6, RITA1, TUBB2A, NOL12, PHF23, GUF1,
MRPS35, TCF7, TMSB15A, PRPSAP1, CD28, TMEM121, CDK14, SLC25A45, MARS2, EME2, ARL5B, GDAP1, SH3BP5L, ZNF791, SHCBP1, CKLF, FBXO11, ARSK, SLC35E1, ETFA, CXXC5, RUNX1T1, USE1, MYO19, NEK11,
ASF1A, CCDC163, HAPLN2, CMTM4, EARS2, ZNF620, FBXO41, EHD2, ARHGAP35, SLC11A2, GTF2E1, BCAT1, NOS1AP, WFDC3, ISM2, RTN3, ZSWIM8, POM121L2, TAF1, NELFCD, POLE3, TLR1, ADAMTS7, NOCT, TRIM37,
EIF4A1, VWA5B2, HNRNPU, SDHD, CUEDC2, MTSS1, ZGRF1, CPPED1, TPRN, RNASE6, TET2, KLHDC3, LDAF1, TP53BP2, SAMD10, RHBDF1, TBC1D20, PPP1R14A, TRUB2, GRK5, PDE4D, RNF149, MRPL14, ZBTB40, TMEM115,
SUMO3, SLC35A5, FBXW5, JUP, HIPK2, HEATR6, MS4A14, MED1, GALNS, DNAJC2, ASIC4, SARM1, RCHY1, RABL2B, SLC37A1, NUDT16L1, INO80D, TRPV4, KCNK17, MRGPRE, UBAC2, EFCAB11, COPS3, DAP, ALOX5AP,
ADA, RHOQ, SLC2A9, HGSNAT, TRBV20-1, DEPDC1B, ARHGAP8, CFAP299, MGAT5, KATNB1, SLC68A1, STX18, PLS1, SLC10A2, KIRREL2, C8orf34, ANKRD33, ZBED8, ROR2, NDUFB11, PEX13, LZTFL1, TRAF4, MAP2K5, CDKL1,
LGALSL, TMEM68, CHUK, SS18L1, PRTG, MYPOP, IL15, DNAH8, SOX21, DHPS, PVR, BMP8B, CRYGD, MTERF1, RNF111, TINCR, RHEX, RHOBTB3, TRAJ24, DNAJC30, KIAA1755, HSPA4L, SH2B1, AIDA, TUBG1,
SMAD4, DEF6, CASP10, ATAD2B, CBLC, FANCC, COL6A1, LRG1, DNASE1, ADAMTS5, UBL4A, COX6B1, LRRC70, HSBP1L1, CYP26B1, PCF11, DDRGK1, L2HGDH, MACF1, DRAXIN, RBM34, SEC61B, ATP8B3, NDUFA11, AMER3,
SREK1, STARD3, CCL20, USP15, MRPL9, XRCC4, DOCK1, C11orf91, TAF1D, DGLUCY, C6orf136, C20orf203, UTP25, NOS1, CIMIP2B, PARN, ZNF529, OBSL1, VEGFA, MYCBPAP, PPP2R3B, VMA22, OTUD7A, MITD1, RAB8B,
COBLL1, PLEK, TFDP2, OTX1, CCNJL, CREM, NKX3-2, POGLUT3, TRAPPC8, GALNT6, PRKDC, MICALL1, IL11, AGTPBP1, ZNF35, KRT10-AS1, EML5, BCL2L2, CHAF1B, TUT1, MCAM, GDPD5, CARINH, MISO1, TMEM164,
ASB4, STOML1, ALOX12B, RPP21, TMEM8B, FBXO25, HBQ1
